Organism: Caenorhabditis elegans
Source: Gene Ontology annotations
Aspect: biological process
Evidence codes: IMP mutant phenotype; ISS sequence or structural similarity

Genes annotated directly (2):
- argk-1 (arginine kinase): involved in, IMP PMID:32203922
- ogdh-1 (2-oxoglutarate dehydrogenase, mitochondrial;oxoglutarate dehydrogenase (succinyl-transferring)): involved in, ISS

Further genes annotated to more specific terms (139):
aagr-1 aagr-2 aagr-3 aco-2 agl-1 aldo-1 aldo-2 asg-1 asg-2 atg-10 atg-18 atg-2 atg-3 atp-2 atp-3 C14B9.10 C16A3.5 C50D2.7 clk-1 cox-4 cox-5A cox-5B cox-6A cox-7C ctc-1
ctc-2 ctc-3 cts-1 cyc-1 cyc-2.1 cyc-2.2 CYTB D1005.2 D2085.7 dlat-1 dlat-2 dlst-1 enol-1 epg-6 epg-7 F08F8.7 F45H10.2 fdx-2 fum-1 gas-1 gpd-1 gpd-2 gpd-3 gpd-4 gpi-1
gspd-1 gsy-1 gyg-1 gyg-2 hpo-18 hxk-1 hxk-2 hxk-3 idh-1 idh-2 idha-1 idhb-1 idhg-1 idhg-2 ipgm-1 isp-1 ldh-1 let-721 lgg-3 lpd-5 mdh-1 mdh-2 mev-1 ND1 ND2
ND3 ND4 ND5 ND6 ndfl-4 ndua-1 ndua-13 ndua-2 ndua-5 ndua-7 ndua-8 ndub-2 ndub-3 ndub-6 nduc-2 nduf-2.2 nduf-5 nduf-6 nduf-7 ndus-8 nduv-2 nnt-1 nuo-1 nuo-2 nuo-3
nuo-4 nuo-5 oga-1 ogt-1 pdha-1 pdhb-1 pfk-1.1 pfk-1.2 pgk-1 phka-1 phkb-1 phkg-1 pqm-1 pygl-1 pyk-1 pyk-2 R04F11.2 R07E4.3 R144.13 R53.4 rml-1 rpia-1 sdha-1 sdha-2 sdhb-1
sdhd-1 suca-1 sucg-1 sucl-1 sucl-2 T02H6.11 T04A8.7 T25B9.9 T27E9.2 tald-1 tpi-1 ucr-11 Y57A10A.29 Y57G11C.3

GO term: generation of precursor metabolites and energy
The chemical reactions and pathways resulting in the formation of precursor metabolites, substances from which energy is derived, and any process involved in the liberation of energy from these substances.
Identifier: GO:0006091
Parent terms: is a metabolic process
Child terms with annotated genes: glycolytic process (19); NADPH regeneration (7); pentose-phosphate shunt, non-oxidative branch (3); energy derivation by oxidation of organic compounds (132); electron transport chain (58)
